Organism: Mus musculus
Source: miEAA, miRTarBase mature

microRNAs (3):
mmu-let-7b-5p, mmu-miR-541-5p, mmu-miR-340-5p

microRNA set: Apbb3
